Set: fuca1
Species: Homo sapiens
Database: Harmonizome dataset GeneRIF Biological Term Annotations
Description: fucosidase, alpha-L- 1, tissue. The protein encoded by this gene is a lysosomal enzyme involved in the degradation of fucose-containing glycoproteins and glycolipids. Mutations in this gene are associated with fucosidosis (FUCA1D), which is an autosomal recessive lysosomal storage disease. A pseudogene of this locus is present on chr 2.[provided by RefSeq, Oct 2009] (NCBI Entrez Gene Database, 2517)
Set type: biological term
Association: gene-biological term associations from literature-supported statements describing functions of genes
Measurement: association by literature curation

Genes (2):
FUCA2 FUCA1
